microRNA set: peptide transmembrane transporter activity
Species: Homo sapiens
Database: miEAA, miRPathDB GO Molecular function mature

microRNAs (2):
- hsa-miR-1268a
- hsa-miR-1290
